Organism: Canis lupus familiaris
Source: Gene Ontology annotations
Aspect: biological process
Evidence codes: IBA biological aspect of ancestor; IEA electronic annotation

Genes annotated directly (2):
- EOMES (eomesodermin): involved in, IBA; IEA
- SOX17 (SRY-box transcription factor 17): involved in, IEA

GO term: endodermal cell fate specification
The cell fate determination process that results in a cell becoming capable of differentiating autonomously into an endoderm cell in an environment that is neutral with respect to the developmental pathway; upon specification, the cell fate can be reversed.
Identifier: GO:0001714
Synonyms: endoderm cell fate specification
Parent terms: is a cell fate specification; part of endodermal cell fate commitment
